# glutathione disulfide oxidoreductase activity

Organism: Drosophila melanogaster
Source: Gene Ontology annotations
Aspect: molecular function
Evidence codes: IBA biological aspect of ancestor; IDA direct assay

Catalysis of the reaction: 2 glutathione + electron acceptor = glutathione disulfide + electron donor.

Genes annotated directly (5):
- Trx2 (Thioredoxin 2): enables, IDA PMID:11877442
- CG7484 (uncharacterized protein): enables, IDA PMID:16319061
- Grx1t (Glutaredoxin 1, testis-specific): enables, IBA
- Grx1 (Glutaredoxin 1): enables, IBA
- dhd (deadhead): enables, IDA PMID:11158675

Further genes annotated to more specific terms (4):
GstO2, se, GstO1, GstO3

Identifier: GO:0015038
Synonyms: glutathione disulphide oxidoreductase activity
Parent terms: is a disulfide oxidoreductase activity
Child terms with annotated genes: glutathione dehydrogenase (ascorbate) activity (4)
